GeneRIF Biological Term Annotations
Organism: Homo sapiens
Source: Harmonizome
Statements describing functions of genes distilled from biomedical publications

maxi: KCNMA1, WNK4
dome: SLC9A3, SP1, SP3, STAT3
radii: CP, RBM8A, TF
mir516a5p: MIR487B, MIR516A1, MIR516A2
p23h: PSIP1, RHO
mir47283p: ESR1, MIR4728
leu13: IFITM1, NTS
symmetrica: ADA, ADAR
pvics: TLR2, TLR4
methanesulfonate: GADD45A, HLTF, NBN, OGG1, SHPRH, XRCC4
tetraphosphate: HDAC3, NUDT2, NUDT21
mir2963p: KCNH1, MIR296
ska13: AURKB, SKA1, SKA2, SKA3
polyglutamylation: ABCC1, ABCC3
habitus: CRP, FBN1
pyroptotic: CASP1, CASP4, IL1B, TLR3
deformed: DEAF1, PELI1
mrcc: MMP9, MTOR, TIMP2
s522: MAPKAPK2, PIAS1
pacs: PACS1, PACS2
calvaria: TNFRSF11B, TNFSF11
pseudophakic: BIRC5, CDKN1A, TGFB1, TGFB2, TGFB3, TP53
rectosigmoid: CCND1, CTNNB1
sgi: KLK3, SEMG1, SEMG2
mastic: CXCL8, NFKB1
mir2182: MIR218-1, MIR218-2, SLIT3
tetracycline: IAPP, SLC75A1, SLC22A11, SLC22A6, SLC22A7, SLC22A8
  A broad-spectrum polyketide antibiotic produced by the Streptomyces genus of actinobacteria. (Chemical Entities of Biological Interest Ontology, CHEBI_27902)
urethane: HRAS, MMP10
  A carbamate ester obtained by the formal condensation of ethanol with carbamic acid. It has been found in alcoholic beverages. (Chemical Entities of Biological Interest Ontology, CHEBI_17967)
p2x6: CDH5, P2RX2, P2RX3, P2RX4, P2RX6
s284: CSNK2A1, HTRA1, IPMK, MAPK8, TRIM28
